# TIGD1 (tigger transposable element derived 1)

Organism: Homo sapiens
Source: ChEA3 tissue library, retina
Content: genes co-expressed with the factor in samples of this tissue

Co-expressed genes (300):
RP11-124L9.2, POU5F2, RP11-484L7.2, RP11-10O17.1, NOPCHAP1, RP11-453N18.1, B4GALNT2, VPS13B, ASPA, RPAP2, INTU, SLC22A25, ZNF37A, SZT2, RP11-308D16.2, RASEF, KIAA1328, FER, DELEC1, ZNF445, ODF2L, HLA-DQA1, SOD2, CYP3A5, ADAM32,
TEX35, ZNF471, SFXN2, UNC80, CSPG4P12, MBD5, CCDC90B, TSEN2, PGBD2, PUS7L, ASB3, ACSBG1, ZNF891, RP11-454F8.2, ZNF788P, RPS6KA5, ZNF26, ZNF37BP, ERVW-1, FAM241A, MRPS5, FAM228B, LCLAT1, AC000367.1, XRCC2,
SERPINA10, SHPRH, RBM28, AGO3, SRD5A1, RP11-551L14.4, LIN28A, CFL1P1, RP11-484L7.1, NEDD4, CFLAR, PCDHGA8, CFAP69, ZBP1, SUCLG2P4, AP4S1, POLR2J2, TECRL, ZC3H11D, LCN15, F2RL3, DLEU1, FRK, CEP43, HINFP,
ZBTB8B, C2orf92, MPV17L, CLN5, EFCAB3, CSMD3, CLLU1, ESYT3, KPNA5, SPATA6L, AL365202.1, NXNL2, CYB5R4, C2orf81, HNRNPA1P54, LRIG2, PGM5P2, MTCYBP14, MTO1, AP002962.1, DNM1P51, FSIP2, FABP2, PLG, WDPCP,
RP11-646I6.3, HLA-L, USP15, RP11-536C10.3, AC007040.11, AC010980.2, METTL6, MIPOL1, KYNU, POLR1HASP, MTRFR, NBPF9, PRDM14, RP11-111M22.2, HELB, MCM9, ZNF562, C15orf40, SPP2, CARINH, SFT2D2, NFX1, TTC7B, INSL6, RP11-203I2.2,
TTC34, GK5, LDHAL6CP, TMEM236, MDM4, CMSS1, KLRD1, LHFPL5, EFHC1, RP11-226E21.4, TPCN2, REL, ADGRD1, IGSF6, ALG11, SLC35E3, METTL8, CFAP251, CYB5R5, ZNF66, LINS1, ZDHHC15, SLC3A1, TMC2, AC010287.1,
PCDHA4, HACD4, CCDC125, ZNF429, FAM151B, KLRG1, AFG1L, RDH16, TAMM41, FGF13, CCDC30, TMPRSS12, AC024560.3, TAF8, MYORG, TPH2, XAF1, BTBD9, CPN2, GOLGA2P5, STK31, ZBTB25, REV3L, CCDC169, CYP1A2,
CCDC122, CLEC4E, NME7, HSPBAP1, AMD1P4, C4orf17, EFCAB5, UBE3D, ANKUB1, FBXO15, CYP46A1, DDHD1, ANKRD20A5P, GABPB2, CLEC2D, IGFL2, CCDC144A, MORC4, BLOC1S6, RP11-568K15.1, KCNV1, ORC4, ACBD7, CAPS2, HIBCH,
ESR2, KHDC1, SLC1A6, ENPP7P8, SPRYD4, TMPRSS11B, CCDC38, SLC22A20P, RP5-1198O20.5, HTR3B, CCDC144BP, NUBPL, TPTE2P2, LRRC74B, KLF8, TCEANC2, SMIM8, CECR7, RP11-64D22.1, DYNAP, NPAP1, IZUMO1, NBPF1, SHISA9, ZNF850,
CFAP74, AKAP19, ZNF557, TET2, ZSCAN30, KIAA2012, CHST12, ZKSCAN3, SIGLEC8, ANKRD36BP2, TFPI, MYLK3, C12orf60, FCRL5, LTO1, BEST3, TMEM213, LINC00680, FIRRM, RP5-1063M23.3, KATNAL2, CTD-3088G3.8, RP11-386I23.1, TMEM45A, MX2,
SLC35A3, GOLGA2P11, CCDC83, XKR4, APOL4, GBP5, RP11-9J18.1, DHRS2, SULT1B1, INO80C, FOXL2NB, GTF2IP20, C2CD3, TMEM212, RP11-504P24.3, ANKRD20A19P, MOGAT3, AKR7L, RP11-749H20.3, POFUT3, LILRB4, DNTTIP2, RP11-390M11.1, CTD-2206N4.4, CTCFL,
KLLN, MYO1F, ZNF480, CACNB4, SMIM31, RHD, FAM111B, GCSAML, DBT, PATE4, PCDHB1, TBCK, AC004980.9, CSMD1, LILRA2, ASTN2, SAMD3, TBC1D8, ATP9B, ZG16, ADH4, SIGLEC10, ZNF169, CRLF3, MCPH1
